acyl-CoA oxidase activity
Drosophila melanogaster, Gene Ontology annotations

Catalysis of the reaction: a 2,3-saturated acyl-CoA + O2 = a (2E)-enoyl-CoA + H2O2.

Identifier: GO:0003997
Parent terms: is a oxidoreductase activity, acting on the CH-CH group of donors, oxygen as acceptor
Child terms with annotated genes: pristanoyl-CoA oxidase activity (2)
Aspect: molecular function
Evidence codes: EXP inferred from experiment; IBA biological aspect of ancestor; IEA electronic annotation; ISS sequence or structural similarity

Genes annotated directly (6):
- ACOX1 (acyl-CoA oxidase 1): enables, EXP PMID:32169171; IEA; ISS; IBA; 1 more
- Acox3 (Acyl-CoA oxidase 3): enables, IEA; ISS PMID:22758915
- Acox57D-d (acyl-Coenzyme A oxidase at 57D distal): enables, IEA; IBA; ISS PMID:22758915
- Acox57D-p (acyl-Coenzyme A oxidase at 57D proximal): enables, IEA; IBA; ISS PMID:22758915
- CG17544 (uncharacterized protein): enables, IEA; ISS PMID:22758915
- CG4586 (uncharacterized protein): enables, IEA; IBA; ISS PMID:22758915
